# chlordecone

Organism: Homo sapiens
Source: DSigDB
Evidence: ChEMBL activity

Targets (1):
- CYP3A4 (cytochrome P450 family 3 subfamily A member 4): Potency 15848.9 nM; Potency 10000.0 nM
